Organism: Danio rerio
Source: Gene Ontology annotations
Aspect: biological process
Evidence codes: IEA electronic annotation; IMP mutant phenotype

Genes annotated directly (2):
- ppargc1a (peroxisome proliferator-activated receptor gamma, coactivator 1 alpha): acts upstream of or within, IMP PMID:35670765
- mt-co3 (cytochrome c oxidase III, mitochondrial): involved in, IEA

Further genes annotated to more specific terms (29):
uqcc3, cox5ab, sdhb, mt-nd4, uqcr11, mt-nd2, cycsb, sdha, sdhaf2, mt-nd1, si:dkey-85n7.8, uqcrq, cox4i1l, sdhc, sdhda, cox5bb, si:ch211-226l4.6, mt-nd5, uqcr10, cox6c, cox7a2b, cox7a2l, cox8b, cox8a, ndufs8b,
sdhdb, cox7a1, mt-nd3, ndufs2

GO term: aerobic electron transport chain
A process in which a series of electron carriers operate together to transfer electrons from donors such as NADH and FADH2 to oxygen to generate a transmembrane electrochemical gradient.
Identifier: GO:0019646
Parent terms: is a aerobic respiration; is a respiratory electron transport chain; part of oxidative phosphorylation
Child terms with annotated genes: mitochondrial electron transport, NADH to ubiquinone (7); mitochondrial electron transport, succinate to ubiquinone (6); mitochondrial electron transport, ubiquinol to cytochrome c (5); mitochondrial electron transport, cytochrome c to oxygen (13)
